Organism: Candida dubliniensis CD36
Source: Gene Ontology annotations
Aspect: molecular function
Evidence codes: IEA electronic annotation

Genes annotated directly: enables, IEA (196):
FCA1, CD36_17070, ECM14, CD36_28370, ZCF30, POL2, HRT1, STB5, DBF4, MRR2, SEF2, CD36_18160, CD36_16360, ADH5, CD36_00400, FGR17, CD36_28780, MMS21, ZCF10, CD36_74020, ZCF13, CD36_42830, SEC23, ADA2, DAL81,
LKH1, CD36_71010, LYS142, ZCF31, ZCF15, LAP4, ADAEC, TEA1, ZCF19, IFE1, CD36_50060, ECM22, ADH1, PEX12, CD36_35415, CD36_81030, ZCF18, CD36_44320, ZCF25, ZNC1, CD36_13140, CD36_71500, CD36_16350, ZCF21, CD36_21470,
ZCF8, CD36_08170, CD36_31960, RPA12, CD36_34000, ARG83, ZCF17, ZCF20, ZCF9, CD36_00030, ZCF3, ZFU2, CD36_03710, CD36_20690, ADH2, CD36_23130, LYS144, APE2, CD36_41280, CD36_27840, ZCF35, ZCF23, UPC2, IFE2, APN1,
CD36_26640, ZCF38, CAT8, TAC1, CD36_01350, ZCF11, CD36_29690, AFG3, BRG1, CD36_23560, WOR2, ROB1, NCE103, CD36_46700, SUC1, GLN3, CD36_72540, CD36_28480, CD36_84750, CD36_62710, SAM4, ZCF1, CD36_27380, ZCF29, REI1,
GIS2, CD36_28230, CD36_52470, CZF1, CD36_01700, WAR1, SEF1, CD36_16700, CD36_81500, HAL9, FCR1, GZF3, ZCF22, ZCF16, FGR27, NAM7, CTA7, UGA3, CD36_54250, FBA1, CD36_16820, CD36_86080, CD36_17460, CKS1, GAT1,
ZCF24, CD36_83250, CD36_41560, CD36_34070, SFU1, RAD5, CTA4, ZCF26, CD36_28950, CD36_24180, CD36_10150, ZCF27, CD36_52560, ZCF4, CTF1, CD36_02310, CD36_09220, ASG1, ZCF2, CD36_71190, SUT1, CD36_51780, PUT3, CD36_40380, ZPR1,
RPC11, UME6, GLO1, UGA32, CWT1, CD36_81180, SIZ1, PMI1, CD36_11000, ZCF39, SEC24, CD36_13280, CD36_17360, CD36_21350, CD36_29600, LEU3, ZCF32, XYL2, CD36_46330, ASH1, MET6, CD36_73520, AHR1, CD36_64950, UME7,
PEX2, GAL4, MRR1, CD36_17080, FPG1, ARG81, CD36_15640, UGA33, LYS143, UBR1, ARO80, CD36_64540, CD36_28600, ZCF5, ZCF14, CD36_82060, LYS14, LAP41, GAL7, RGT1, FDH3

GO term: zinc ion binding
Binding to a zinc ion (Zn).
Identifier: GO:0008270
Synonyms: zinc binding; Zn binding
Parent terms: is a transition metal ion binding
